dihydrolipoyllysine-residue acetyltransferase activity
Aspergillus nidulans FGSC A4, Gene Ontology annotations

Catalysis of the reaction: N(6)-[(R)-dihydrolipoyl]-L-lysyl-[protein] + acetyl-CoA = N(6)-[(R)-S(8)-acetyldihydrolipoyl]-L-lysyl-[protein] + CoA.

Identifier: GO:0004742
Synonyms: dihydrolipoamide S-acetyltransferase activity
Parent terms: is a S-acetyltransferase activity; is a catalytic activity, acting on a protein
Aspect: molecular function
Evidence codes: IBA biological aspect of ancestor; IEA electronic annotation

Genes annotated directly (1):
- ANIA_06708 (dihydrolipoyllysine-residue acetyltransferase pdhA): enables, IBA; IEA
